Curated Gene Ontology annotations of one organism
Evidence codes: IDA direct assay

prenyltransferase activity (molecular function, GO:0004659)
- fgs (Geranylfarnesyl diphosphate synthase): enables, IDA PMID:15548566

Organism: Aeropyrum pernix
